Organism: Homo sapiens
Source: miEAA, miRTarBase mature

microRNAs (29):
- hsa-miR-4725-3p
- hsa-miR-548ac
- hsa-miR-8485
- hsa-miR-92a-1-5p
- hsa-miR-548h-3p
- hsa-miR-2110
- hsa-miR-6857-5p
- hsa-miR-548z
- hsa-miR-6763-5p
- hsa-miR-92b-3p
- hsa-miR-4271
- hsa-miR-103a-3p
- hsa-miR-25-3p
- hsa-miR-548t-3p
- hsa-miR-92a-3p
- hsa-miR-367-3p
- hsa-miR-335-5p
- hsa-miR-6810-5p
- hsa-miR-548aa
- hsa-miR-107
- hsa-miR-548d-3p
- hsa-miR-32-5p
- hsa-miR-621
- hsa-miR-548bb-3p
- hsa-miR-3150a-3p
- hsa-miR-6780b-5p
- hsa-miR-363-3p
- hsa-miR-548ap-3p
- hsa-miR-450a-2-3p

microRNA set: FAM49A
